Organism: Caenorhabditis elegans
Source: WormBase anatomy annotations

Genes expressed here (2):
- lin-42 (PAS domain-containing protein;Period protein homolog lin-42): WBPaper00003729
- lon-3 (Cuticle collagen lon-3): WBPaper00005272

Structure: H1L.aa
Postembryonic seam hypodermal cells, make alae; of pedigree H1L.aa.
Identifier: WBbt:0004775
Parent terms: is a se seam cell
